Organism: Homo sapiens
Source: miEAA, miRTarBase mature

microRNAs (15):
hsa-miR-6832-3p, hsa-miR-521, hsa-miR-651-5p, hsa-miR-623, hsa-miR-4755-5p, hsa-miR-211-5p, hsa-miR-5006-3p, hsa-miR-5586-5p, hsa-miR-3117-3p, hsa-miR-338-3p, hsa-miR-204-5p, hsa-miR-6871-3p, hsa-miR-1197, hsa-miR-3065-3p, hsa-miR-4530

microRNA set: MYLK4
